# histamine

Organism: Homo sapiens
Source: DSigDB
Evidence: PubChem bioassay activity

Targets (5):
- USP1 (ubiquitin specific peptidase 1): Potency 44.6684 uM
- LMNA (lamin A/C): Potency 0.8913 uM
- TACC3 (transforming acidic coiled-coil containing protein 3): AC50_uM 23.08 uM
- EHMT2 (euchromatic histone lysine methyltransferase 2): Potency 8.4368 uM
- ARNT (aryl hydrocarbon receptor nuclear translocator): AC50_uM 23.08 uM
